Irf4 (interferon regulatory factor 4) (part 3 of 4)
Mus musculus, TFLink, small- and large-scale evidence

Targets, continued:
Sh3bgrl, Mars1, Eif5a2, Eri3, Suclg1, Mrpl19, Olr1, Cntrob, Dhrs1, Mcrip1, Card10, Wbp1, Pla2g15, Cygb, Arhgef16, Kat6b, B3galnt1, Isg20, Ttn, Siah1a, Klf8, Btg2, Fkbp1b, Mybpc2, Kcnj12,
Anxa7, Tafa3, Atmin, Prpf4b, Clk2, Rnpep, Atp11b, S100a10, Tomm20, Btk, Atp6v1e1, Cdan1, Mettl18, Chd8, Poldip2, C2cd3, Cracr2b, Pde1a, Mcpt8, Extl1, Gm10032, Hdac10, Prkaa2, Nvl, Klhl3,
Tbc1d2b, Ess2, Bbs10, Adamtsl2, Alox12e, Slc35f6, Abtb2, Ptpn23, Pnkp, Synrg, Egr1, Amz1, Col12a1, Ddx39b, Igf2bp2, H2ax, H2ac10, Impdh2, Pdhx, Rnf6, Gpr174, Enpep, Cisd3, Ralgapa1, Pkp3,
Pradc1, Fech, Nmnat1, Tnrc6c, Metap1, Mars2, Exoc4, Frmd4a, Fam124b, Cbl, Tinagl1, Ccdc32, Wdr5b, Shf, Glyr1, Lin7b, Hdac4, Rnf208, St8sia1, Prickle3, Pigl, Ncln, Il17f, Klrg2, Cyth4,
Efcab12, Ranbp17, Vps28, Zfp410, Arfgef1, Tsc22d4, Zfp459, Ocel1, Trbv23, Plxna1, Gpat3, Lpin3, Arhgef1, Eef1a1, Aif1, Kcnj15, Vps13b, Cd69, Jrk, Aspscr1, Fam111a, Prune2, Slc13a3, Pcdh7, Ism2,
Brox, Golm1, Slc31a2, Ost4, Fut7, Tkfc, Syn1, Syn2, Rpap1, Ap4m1, Bsdc1, Rilpl1, Mfng, Abhd2, Gm5468, Pnp, Slc25a5, Mysm1, Pacsin2, Csrnp1, Il2, Trim67, Osgepl1, Nsmf, Mxd4,
Tst, Gipr, Tmem44, Trim3, Aif1l, Gm37240, Trbv1, Mcm7, Ankrd44, Phf21b, Fam89a, Tor3a, Trappc13, Septin9, Ina, Leprotl1, Zscan20, Zfp790, Mob3c, Treml4, Casp6, Hoxc5, Pgam5, Rsph4a, Pycr1,
Cad, Aloxe3, Gramd1b, Iqch, Sptan1, Tlcd1, Poll, Nifk, Mpv17l2, Efcab9, Tmem131l, Nptxr, Cnot8, Limk2, Camk2b, Etfrf1, Aldh1a3, Dmpk, Supt6, Myo1b, Ddx54, Wnt3, Vps26b, Manea, Slc30a3,
Ppp4r3a, Cd200, Ankle2, Cog4, Pacsin1, Rab5c, Gimap5, Mlkl, Terf2ip, Rph3a, Mlxipl, Gm10699, Zfp551, Klhl18, 9930022D16Rik, Memo1, Nin, Tcp11, Ccdc86, Ppp4r1, Ccne1, Dipk1a, Lmbr1, Cabp2, Vdac2,
Cenpf, Cops8, Pfkm, Gatad2b, Tcof1, Trim34b, Gab3, Hnrnpul2, Pnn, Tzmp1, Phactr1, Bloc1s5, Ccnt1, Gtf3a, Ndufb2, Plcb4, Bcas1, Sfswap, Gcdh, Phax, Gbp2, Hrob, Cep131, A730061H03Rik, Phyhd1,
Cln5, 6430550D23Rik, Zfp28, Ubqln2, Fyco1, Ift20, Atp6v0b, Tubd1, Nkain1, Brpf3, Fbxl13, Trav3-1, Pex6, Zfp3, Trbv3, Gcnt1, N4bp2l1, Rbm33, Wwc2, Gnal, Mvb12b, Igsf11, Blm, Pcdhgc4, Ngrn,
Tmem11, Rtl8b, Pfkp, Ermp1, Tapbp, Lyzl6, Ccdc127, Ccdc28a, Adamtsl3, Ptrh2, Slc30a9, Nr2c2, Jkamp, Vti1b, Disc1, Btg1, Rcc1l, Pard3, Nup58, Churc1, Fads6, Tcn2, Gsap, Chchd2l2, Dstn,
Exo5, Srpra, Vps37b, Gga1, Ube3b, Ilf2, Hcfc1, Gbp6, Spast, Zcchc24, Rps29, Slmap, Mospd3, Aim2, Trim59, Tsr3, Scn2a, Whamm, Psmd14, Dcaf11, Astl, Hoxa7, Ttll6, Efna4, Cd74,
Ldlrad4, Il5, Copb1, Ercc5, Lrch4, Dpy19l3, Cnnm1, Hmgb1, Fdxacb1, Zfp532, Asb15, Phka1, Osbpl6, Zfp954, Cenpk, Vcan, Dr1, Mgmt, Atp1a1, Fam241a, Ubac1, Akna, Zfp706, Zbtb7c, Igkv4-79,
Proser2, Col23a1, Chuk, Zfp58, Kcnip1, Sgsm3, Fyn, Anxa2, Cbr4, Sdf4, Tnr, Fhl4, Atp5f1a, Raet1e, Hlf, Trim44, Stk10, Iah1, Fgfr2, Rtkn2, Ssb, Alpk2, Chmp3, Ube2h, Cox11,
Upf2, Aard, Tnfsf14, Dnaaf4, Ppt2, Tradd, Shisa3, Fry, Rpgrip1, Slc25a11, Polr2g, Tex52, Noa1, Naa15, Eci1, Sema4d, Gnb4, Atp5me, Gjc2, Tusc2, Trim28, Fam72a, Ifi206, Tmem82, Mios,
Shmt2, C5ar2, Proser3, Acsl1, Setd5, Lpcat4, Ddx23, Emp1, Zfp763, Scnn1g, Tmsb10, Anapc15, Dexi, Furin, Tor1b, Asxl1, Lars1, Themis, Akap11, Traj39, Ank3, Ddrgk1, Myof, Poldip3, Tnfsf10,
Uros, Pde4d, Nfam1, Rpl10, Zkscan17, Ube2m, 1700001O22Rik, St14, Adgrl2, Fam8a1, Gimap1, Foxred1, Ifngr2, Mark3, Pm20d1, Hnrnpll, Lmf2, Luzp1, Lyrm2, Mesd, Swi5, Rab25, Creg1, Strn, Surf6,
Scyl1, Prpf38b, Prss16, Kmt2b, Mrpl30, Rcn1, Tuba8, Cyp2j9, Sult6b1, Pigm, Sort1, Fut2b, Gphn, Gpsm1, Ntmt1, Xkr7, Sqor, Rbm15, Prr33, Gm5475, Myl12a, Col13a1, Tmem42, Prkra, H2-Q10,
Arhgap6, Cdc42se2, Uqcrc1, Spata24, Cplx2, Tm4sf19, Swap70, Reep6, Tmed7, Pidd1, Sdk2, Thnsl2, Mboat7, Hook3, Rnaseh2b, Scrib, Prpf38a, Prxl2c, Igkv2-109, Agpat4, Rars2, Trp53inp1, Atad3a, Abhd17b, Tmem256,
Oaz1, Ube2b, Pafah1b2, Hlcs, Lztfl1, Rflnb, Polg2, Upp2, Vkorc1l1, Tbc1d10a, Fhip1b, Tmem141, Traj23, Tmtc2, Fbxw4, Slc33a1, Fam120a, Ska2, Ifnar1, Kctd18, Ccdc34, Ccdc93, Hnrnpu, Ugdh, Nefh,
Zfp641, Rela, Snrpc, Pnrc1, Arg2, Map4k4, Mx2, Smad6, Mat2a, Cage1, Unc5b, Asb1, Bend3, Tnfsf8, Mall, Pbxip1, Edem2, Ighv1-52, Apbb1, Impa1, B3galnt2, Kin, Miga2, Il1r2, Kctd1,
Cldn10, Itgb1bp2, Dnajc7, Fam240a, Alg14, Thbd, Zswim3, Vcam1, Atrx, Src, Foxp3, Oxld1, Rab21, Pms2, Pgbd5, Vgll4, Kiaa0895, Scpep1, Tnfrsf25, Nipsnap3b, Hspbap1, Cilk1, Tnk2, Emp3, Ap5m1,
Fbxo43, Srebf1, Acad12, Fbxw17, Zfp819, Psrc1, Cd101, Pik3cg, Tmsb15l, Rsph3a, Osbp2, Unc5a, Mypop, Gk, Ccdc66, Colq, Cenpl, Il23a, Abhd17a, Gtf3c2, Zup1, Map3k8, Arcn1, Mri1, Atg13,
Rnf146, Pitpnb, Pogk, Il10rb, Trbv12-2, Pus7l, Tmem165, Taok3, Dnaaf1, Umad1, Zic5, Letmd1, Nek3, Ark2n, Tnip2, Gpr33, Abat, Ccdc50, Atcay, Srpk2, Xirp1, Rasl11b, Sephs2, Rps3, Cyb5r3,
Arpc3, Srek1ip1, Pla2g4b, Simc1, Rnf144b, Gfpt2, Sfxn3, Oosp1, Tcf19, Cldn23, Efna3, Sbno1, Aamdc, Loxl1, Slain2, Ing5, Gpalpp1, Kti12, Hdhd2, Tmem91, Dennd10, Ankrd27, Gm28557, Plcb3, Rnf216,
Foxa3, Pdpk1, Unc80, Ttc21a, Tent5b, Garin3, Radil, Ddx60, Fnbp4, Rpusd3, Klhdc9, Vps18, Atxn2, Fgf9, Gpcpd1, Ccnq, Scx, Sez6l2, Rapgef3, Dnajc1, Itgb1, Slc16a3, Inpp5e, Tmem63a, Elavl1,
Abcd1, Dennd3, Icmt, Kif3b, Ehd1, Gipc1, Zfp444, Cacna1i, Galnt10, Lgr4, Cxcl3, Dnai4, Nicol1, Pdzd4, Las1l, Rap1a, Armc5, Bptf, Cenpc1, Uts2, Rps15, Cfp, D3Ertd751e, Hyal2, Sanbr,
Peg10, Gata3un, Cep290, Pds5b, Gprc5c, Cnpy3, Rida, Csf2rb2, Dcph1, Cimap2, Slc35a5, Lrrc8c, Mrps24, Dnttip2, Tfip11, Psmb2, Cfap54, Ptgr3, Rnf150, Inpp4a, Bbs5, Atf4, Snx31, Atp13a1, Uvrag,
Adgra2, Surf1, Ciao2b, Tmem184b, Zcchc18, Pgap1, Tlcd2, Xpo1, P3h4, Sh3bp4, Rasgrf1, Nbeal1, Ehhadh, Dapp1, Sack1h, Slx1b, Csf2rb, Klhl11, Psmb9, Art3, G2e3, Synpo, Eno3, Nlrc4, Sirt6,
Wbp4, Hrh1, Cdk14, Arpp19, Nxn, Eef1b2, Cry1, Gjc1, Tmcc2, Cd22, Sin3a, Lpar5, Pknox2, Elapor2, Tec, Atf7ip, Ifrd1, Mtres1, Mtnd6, Slc7a2, Gm28308, Rcan1, Adora2b, Samd15, Nfyc,
Zfp428, Atn1, Stambp, Diaph3, Anxa6, Vim, Slfn9, Parp10, Aox1, St8sia6, Moap1, Arhgdib, Ppp1r35, Tex261, Large2, Ppil3, Jarid2, Calr, Hoxd4, Manf, Rcsd1, Ebf1, Wipf3, Tmco4, Lactb,
Mrps17, Polr2h, Cdc26, Tm7sf3, Unc13b, Sec14l5, Pcyt2, Rab4a, H2-Ab1, Ppp1r1c, 1810049J17Rik, Ube2q2, Adamts8, Rdh5, Map3k6, Mafa, Rmi1, Plxnb2, Trmt5, Fkrp, Fbxo33, Cdca8, Vps52, Cbx4, Ube2r2,
Gucy1b1, Stk3, Med29, Hecw2, Ifng, Ero1a, Onecut1, Cep95, Sprtn, Unc13a, Rnf14, Sp4, Polr1a, Zfp655, Man1a, Nampt, Tbc1d10b, Tbc1d10c, Pcdhga4, Dmrta2, Traj47, Krt18, Cldn7, Nrp1, Wnk4,
Top2b, Pdxk, Nppc, P2ry6, Cd27, Eif3c, Mc5r, Uimc1, Zfp142, Pim2, Ramac, Inpp1, Thbs1, Myo15a, Rsrc1, Kremen1, Klhl32, Ypel3, Ccdc28b, Nedd1, Mlx, Fkbp1a, Spib, Ncoa2, Zfp180,
Pcdhgb5, Crbn, Txndc15, Zbtb9, Mapk14, Unc45a, Rc3h1, Etv4, Dhx38, Hnrnpul1, Fbxo8, Ccnl2, Rnaseh2a, Ccdc77, Kcp, Ulbp1, Zhx1, Ripply3, Rgs6, Ctps2, Edrf1, Kif3c, C2cd5, Wdr93, Mtmr4,
Cyb5r4, Hnrnpa0, Mmaa, Prkn, Pxmp4, Emd, Plrg1, Fam222a, AU041133, Kctd10, Fig4, Alyref2, Jrkl, Ncoa1, Bsn, Tent4a, Pla2g5, Gpbp1l1, Dlk1, Utrn, Eif4enif1, Polr2j, Gpr162, Vdr, Ier5,
Dtx3l, Smarce1, Tshz3, Tnfrsf10b, Or13a19, Pygl, Tomm5, Ptgr1, Marcks, Rtn4rl2, Wdr82, Ppp2r2d, Eif3m, Gpr141, Olfm4, Vamp5, Man2a1, Tarbp2, Lmo7, Chchd2, Nol9, Oga, Ctc1, Mettl15, Tomm40,
Gm28539, Esrra, Ctso, Pygb, Supv3l1, Fsbp, Fndc10, Tmem209, Ptpn11, Ms4a1, Or10j3, Dmac1, Slc32a1, 4930524J08Rik, Hemk2, Mtf1, Igfbp4, Rps10, Xkr6, Timp3, Lcp1, Syngap1, Wdr70, Gpd1l, Padi3,
Rigi, Stam, Aire, Slc39a11, Gpr55, Timp2, Tll1, Appl2, Mrm1, Abhd3, Rps20, Hmg20a, Dolk, Siglech, Usp48, Slc7a1, Thg1l, Pdlim4, Ascl4, Tspoap1, Pin1, Cldnd2, Atoh8, Nos1ap, Dnal1,
Dtx2, Mcrs1, Fgfr1op2, Klk1b9, Xrra1, Prodh, Tab3, Or2b11, Arfgef3, Mterf4, Ate1, Slc13a4, Tmco6, Herc2, Mtf2, Cdkn2b, Hacl1, Cmc2, Dars2, Ipcef1, P4htm, Begain, Mcm4, Plec, Rnf135,
Ddc, Tox4, Wnk2, Mapkapk3, Setd1b, Plekhm1, Acbd4, Mgat1, Wipi1, Atp8b3, Fbxw8, Atraid, Rint1, Ros1, Ankrd16, Thsd4, Bcorl1, Gata6, Dusp12, Orc1, Procr, Gys1, Trim56, Rinl, Rfx7,
Il6ra, Pitx1, Cuta, Prelid3b, Mrpl41, Prob1, Cd72, Tmem120a, Zmiz2, Stk36, Nes, Terb1, Ppp1r15b, Idi1, Irf7, Hhatl, Agap3, C1s2, Psmd1, Mgat4b, Slc2a6, Ippk, Kif16b, Gle1, Yeats2,
Gtpbp3, Azin1, Zfp580, Hccs, Luc7l2, Tnpo3, Chd1l, Grb14, Fdx1, Taok2, Gtpbp8, Evl, Pwp2, Gypa, Elp2, Id1, Xdh, Mcm3, Rita1, Fkbp7, Atl1, Gtse1, Ddx6, Srsf9, Rab2a,
Rab14, Ttc19, Taf1c, Cntnap5b, Lrrn3, Pdk2, Capzb, Rbx1, Wdr45b, Slc8b1, H2-M5, Or2y1f, Scrt2, Spred3, Vcpip1, Mycn, Nherf2, Cisd1, Brap, Xndc1, Spsb1, Arl14, Gm20441, Mix23, Edem1,
Cwc15, Mrps26, Mink1, Catip, Mettl9, Cox7a2l, Tra2a, Ccdc71l, Pcca, Pde10a, Adgrb3, Taf1b, Smim17, Sephs1, Ap3s2, Stpg1, Foxp2, Wdr25, Hexim2, Tardbp, Lrrc24, Gsk3a, Exoc3l4, Wnt10b, Snapc2,
Npsr1, Dag1, Btf3, Mpped1, Mavs, Ifi203, Nexn, Txnrd2, Msl3l2, Hyou1, Ankrd13c, Synpo2, Pnpla7, Gm9758, Atp1a3, Emc6, Polk, 4933408J17Rik, F8a, Plaat5, Xrn1, Mipol1, Eci2, Setd1a, Hid1,
Eprs1, Thyn1, Flt3, Mrps12, Gdpd1, Dennd2a, Col8a2, 9430097D07Rik, Zfp382, Ablim2, Trim13, Amot, Zkscan14, Rpusd2, Rrp8, Nrxn3, Rasd1, Map4, Ifi214, Cacna1g, Rif1, Ccdc25, Gpr83, Xpc, Topbp1,
Gpam, Mrpl15, Chchd1, Lgals3bp, Eif3b, Eri1, Adipor2, Fzd3, Psmd5, Liph, Btn1a1, Smarca4, H2ac25, Zfp597, Kyat1, Ophn1, Tln1, 8030441M13Rik, Eomes, Cd63, Ccdc42, Stx11, Snrnp25, Gm10762, Glipr1,
Hoxb5, Asap2, Naip6, Eps8, Rps18, Ociad1, Ccr10, Wdr54, Pex11a, Rasl10a, Rbl2, Cln8, Orc6, Flywch1, Ctnna3, Lamtor3, Cmtr1, Ptpn22, Bmf, Gm14214, Ccin, Rassf5, Slc19a1, Zfp213, Erlin1,
Ap1s1, Wdr6, Mad1l1, Slc11a2, Fbxl20, Adrm1, Ddx24, Gm10837, Cd300lb, Zbtb4, Gins3, Lypla2, Calhm2, Mcm2, Nagk, Cdca2, Wdr1, Snapc1, Sco2, Gmfg, Sfmbt2, B4galnt3, Ptafr, Tmem132a, Egr4,
Sp6, Trmt1, Daglb, Slc12a4, Sap30l, Ttll11, Tecpr2, Gm21992, Dpf1, Ccdc83, Ddx17, Papln, Zfp764, Zfp638, Nhlrc3, Mndal, Srf, Pmch, Fbxl9, Itpkc, Chmp6, Zfp974, Vax2, Cmklr1, Ddx19a,
Dtx4, Phb2, Bmp2k, Adamts10, Gsdmd, Riok2, Gm20458, Rb1, Hycc2, 1810062G17Rik, Hsf4, Atg16l2, Scn8a, 1810010H24Rik, Plch1, 1700028K03Rik, Gosr1, Gmpr, Papola, Cdkn1b, Arvcf, Lrrc57, Klhl26, Ctps1, Nr2c2ap,
Usp25, Lamtor5, Cnot10, Ank1, Ormdl2, Ube2d2a, Rufy4, Pgpep1l, Mrps18b, Cybrd1, Edaradd, Tnfrsf18, Cdc50a, Farsa, Tpbg, Gmppa, Ggcx, Prxl2b, Pepf, Ssrp1, Shisa2, Ccdc186, Scgn, Cpeb2, Psmb3,
Ercc6l2, Aftph, Epb41l5, Tmem68, Cd3g, Smg5, Scd1, Ctse, Pkd2, Pih1d1, Dhrs9, Hdac6, Pcdhgb2, Ndrg4, Csn3, Derl1, Fbxo4, Zfp764l1, Fyb1, Cxcr6, Eng, Gnl1, Blvra, Slc25a32, Nfix,
St8sia4, Trgv7, Slamf6, Fzd7, Gm10718, Stk17b, Aars1, Cit, Rgs20, Cdkn1a, Iglv3, Emc7, Fimp1, Cep295, Fgf15, Cnot7, Acsf2, Fastkd3, Nfia, Pip4p1, E2f7, Tpr, Gss, Ikbke, Igkv19-93,
Plod3, Hpcal4, Hsd17b6, Myoz2, Wnt7a, Ndst1, Maneal, Arhgap44, Tssc4, Rps12, Fhip2a, Spdye4b, Crmp1, Lhfpl1, Fbxw2, Wdr46, Cd9, Ranbp9, Pi4ka, Trmt13, Ints6, Gusb, Cfap91, Gigyf2, Cdyl,
Mrto4, Arhgap22, Srpk1, Junb, Vps4a, Smarcc1, Camk2n1, Cspp1, Kif21b, Plod2, Slc4a4, Tollip, Crot, Poglut1, Mycl, Mib1, Cmah, Tada3, Tmem260, Zfhx3, Trps1, Tifab, S100a2, Clmp, Cnot11,
Irak1bp1, Hsp90b1, Nop56, Prpsap1, Add3, Rgp1, Mfsd6, Haus5, Fkbp2, Cx3cr1, Rtl5, Sdha, Tmem67, Zfp81, Rrp36, Dmxl1, Kdm7a, Amdhd1, Zfp827, Smn1, Bcor, Cmtm4, Ndufc1, Ccser2, Zfp449,
Cimip2a, Jade3, Wdr19, A630076J17Rik, Rab18, Pithd1, Zfp747l1, Tnk1, Zfp932, Pank4, Lysmd4, Gsx1, Dhx57, Ndufa12, Sema6d, Skil, Tmt1b, Sec24d, Ndufaf1, Pcdha6, Slc39a14, Nr2f2, Exoc6b, Arhgap17, Mbnl2,
Ppwd1, Sall4, Ranbp6, Meak7, Panx1, Ripk4, Strn3, Agrp, Speer1f, Ubap2, Nck1, Chchd3, Trpc3, Atg2a, Exd2, Gdpd5, Slc39a7, Gnl3l, Lrrc71, Bex6, Gm527, Rrm2, Pwwp2b, Ptpdc1, Naip1,
Grik5, Nudt18, Shc4, Pik3cd, Adtrp, Tfeb, Dgkz, Rlim, Tecr, Nup155, Rnf166, Gan, Cfap300, Fermt3, Mapk7, T, Zfp384, Etnk1, Fcgr2b, Zbtb22, Cops7a, Rell2, Hcar1, Csnk2b, Aldh3b1,
Erlec1, Pglyrp1, Prkaa1, Slc35f3, Dcaf17, Gm20517, Ppp1r12b, Eif3e, Wdr45, Fam199x, Ifi208, Ccdc97, Zmat4, Zfp457, Gli1, Tnfrsf1b, Crlf3, Zfp217, Psmd9, Zfp30, Cct5, Npdc1, Mon1b, Snrpg, Slc35a1,
Smim15, Casz1, Rfc4, Fas, Dnase2a, Aplf, Tapbpl, Rps4x, Klf9, Gnai2, Penk, Ankrd52, Ndufa7, Slc9a4, Plscr1, 2310022A10Rik, Igsf3, Psmg4, Rhebl1, Ifna4, Aldh9a1, Gpr68, Kifc3, Triap1, Luc7l3,
Rlf, Prf1, Trrap, Gm49342, Maskbp3, Cdc6, Dnhd1, Rapgef6, Hnrnpab, Tefm, Atp10a, Apobr, Adgrg5, Plscr5, Ppp1r13b, Bet1, Slc35h1, Iglc2, Gm5111, Ubn2, Impdh1, Blcap, Ntaq1, Mcu, Trmt112,
Irf2bp2, Il17rd, Amotl1, Trav14-1, Ormdl1, Dusp13, Tk2, Letm2, Cnksr1, Psenen, Afg3l1, Rnf213, Isl2, Zfp619, Nubp2, Slc38a12, Dab2, Mrpl49, Chrm5, Pdyn, Btbd8, Flvcr1, Aldh16a1, Wdcp, Stard7,
Agtpbp1, Chsy3, Eif2ak1, Hes7, Calm3, Khdrbs1, Fpr3, Upf3a, Arf5, Lefty1, Defb20, Miga1, Cspg5, Ube2e1, Dip2c, Dcaf4, Mapre3, Trav8n-2, Msrb2, Slc22a15, Bcl11a, Trpc4ap, Dnajb3, Tmem53, Lsm7,
Rap1b, Lsm3, Popdc1, Dnajc25, Usp5, Slc25a40, Fam76a, Mrgpre, Sclt1, Zzef1, Sepsecs, Nos1, Upb1, Coq3, Klhdc2, Pde4c, Syp, Arl6, Rbm12, Rassf8, Zfp874a, Selenoi, Sall2, Zfp114, Cd48,
Onecut3, Grep1, Traf1, Elf3, Hspa1a, Gtf3c5, Pdk1, Adamtsl4, Mapk3, Wac, Esrp1, Zfp609, Ntpcr, Zfp467, Msh6, Rsl1d1, Zbtb48, Sptssa, Zc3h18, Mtpn, Znhit1, Acox1, Tmem230, Lyar, Zfp874b,
Wdr49, Traip, Spata7, Slc47a2, C1galt1, Zswim5, Sil1, Ints1, Slc38a8, Ssh3, Rev1, Nucleolin, Sh2d2a, Dlat, Abcb10, Zmynd12, Rnf4, Pak1ip1, Sun2, Gm10384, Tbc1d9b, Kcng1, Rpl37, Egf, Prdx6,
Tspan33, Fblim1, Aip, Med25, Ak9, Zfp429, Serf2, Wdr73, Med16, Snx2, Eif4ebp1, Tmem25, Prdm6, Srcap, Tax1bp3, Mdm4, Cxcl9, Ppp1r3d, Cxcr4, Inka1, Mad2l2, Trex1, Dsn1, Gm19345, Xrcc4,
Plod1, Gm10719, Dpy19l4, Kpna3, Trgj4, Ndufs4, Gpatch8, Sod2, Sp7, Pnpo, Knop1, Rad21, Daam1, Ydjc, Sumf2, Cltb, Uqcrh, Rab37, Akr1a1, Gask1a, Wdr91, Nudt8, Serpina3j, Rabep2, Pcbp1,
Lbr, Taf10, Nudt16, Hdgf, Ell, Tm9sf4, Prodh2, Atp2a3, Heatr1, Upp1, Irak2, Ndufaf8, Rbsn, Gls, Sapcd1, Cdc42ep3, Samd13, Mre11a, Cited4, Aga, Sema5b, Cryzl2, Cand1, Tbc1d32, Uqcc5,
Ifi27l2a, Hspb6, Lrrc42, Trbv2, Noc4l, Rpap3, Mus81, Gnaq, Dnaaf5, F830016B08Rik, Fam120c, Msmo1, Il9r, Atg4b, Ca13, Srgap1, Acsl5, Acer2, Macrod2, Irf5, Nop14, Timm10b, Eef2k, Gxylt1, Slc35f5,
Or2w25, Fam120b, Dnaja1, Mthfr, Nsun4, Umps, Rad50, Edn1, Jmjd6, Dok3, Nkiras2, Tox2, Limd1, Rreb1, Mcf2l, Fubp1, Trappc3, Gm10715, Treml2, Lpcat1, Cc2d1a, Ccnk, Ncoa7, Nelfe, Sipa1l3,
Prg3, Cecr2, Rbbp9, Agrn, Cxcl11, Tnfsf4, Tmed3, Speg, Zfp94, Arl6ip6, Serpinc1, Strbp, Gm19684, Engase, Colgalt2, Txnl4a, Glg1, Scp2, Vps53, BB014433, Yars2, Ighv1-12, Hcn3, Mief1, Rpl19,
Creb3l2, Dkc1, Ggh, Arhgap21, Pdcd5, Trim16, Hcrtr1, Gm20422, Fam229b, Senp3, Hprt1, Epc1, Esco2, Vwa1, Exosc2, Cramp1, Erg28, Trbv5, Golph3, Dlgap3, Usp47, Igkv11-125, Tsnaxip1, Naprt, Baz2b,
Crip1, Tasl2, Rgs14, Kcng2, Spata33, Phf12, Tgfb3, Pigs, Rassf2, Anks1, Ncapg, Chd1, Tmem161a, Trbj1-7, Tmem168, Lmnb1, Tmem216, Smtn, Ralbp1, Igkv20-101-2, Hpca, Pcsk4, Slc25a42, Zc3h11a, Mrc2,
Scml4, Zfp809, Matcap1, Ift70b, Thoc2l, Pdzd11, Scn1b, Tmem52, Vps9d1, Fam91a1, C8g, Slc35b2, Tmem128, Reep5, Tubb5, Ube2e3, Havcr2, Prkca, H2-T10, Chd7, Mki67, Trav12-3, Prpf4, Zbtb33, Tubg2,
Slc12a8, Smyd5, Il17d, Morn2, Ppp1r13l, Lrp12, Anxa1, Pdcl3, Klhl25, Sesn1, Phip, Tspan4, Igfbp2, Hibch, Pom121, Otop2, Nhlh1, Mzt2, Il2ra, Trim65, Klrc1, Mbtps1, Atg101, Rnf114, Uqcc2,
Thoc7, Cd81, Hmgcr, Slc25a36, Syce2, Fgr, Ctla2a, Zbtb18, Ak2, Adam33, Prmt6, Slc35e1, Tmem164, Tuft1, Ankrd37, Zfp772, Zc2hc1c, Pmpcb, Cct6b, Ablim1, Gemin8, Hcfc2, Tsc22d3, Utp14b, Pkib,
Cmtm7, Sh2b3, Tcp11l2, Tdg, Trim6, Ift52, Jph3, Fgl2, 9030612E09Rik, Tmem186, Golgb1, Tmem203, Zfp236, Them6, Eya2, Cd70, Pde4a, Aatk, Ubxn4, Khnyn, Tmem109, Ly6g6c, Maged2, Selenoh, Mtfr1l,
Slfn1, Pax2, Ttc9b, Eps15, Fam76b, Rhod, Zbtb6, Fmo4, Tesmin, Zswim9, Gpaa1, Cep135, Cacna1b, Dnm1, Gstt3, Kifc1, Lcmt2, Smim5, Vps13a, Fn3k, Ifit1bl2, Ep300, Tpcn2, Ei24, Polrmt,
Klc3, Spink10, Trit1, Lin54, Sh2b2, Casp7, Brca1, Rpl7l1, Nat9, Rhoc, Paqr4, Rab9, Csrnp2, Ndufs3, Ckap2l, Mmp12, Rab30, Sfpq, Polr1e, Morc2a, Dctn4, 9530068E07Rik, Zfp942, Abca3, Cyp2w1,
Fastkd2, 1700020L13Rik, Maff, Rab3gap1, Ccdc62, Bop1, Kcnj10, Tmem94, Tmem9, Ythdc1, Mtss2, Tfb2m, Ifi202b, 4930535I16Rik, Slc4a7, Cwc25, Tmem102, Alyref, Top6bl, Pfn4, Hnrnpa1, Axin1, Syt12, Utp14a, Pdp2,
Nfs1, Spag7, Vcf1, Nsg2, Cnp, Slc27a2, Zfp866, Prickle4, Apba3, Gm10643, Rnf40, Eef1g, Zfp292, Ifi47, Gtf3c1, Msi1, Rragb, Ecm1, Taf11, Nr1d1, Clint1, Mrpl14, Drc8, Dctn1, Zbtb2,
Ssbp1, Ppp1r36dn, Xpa, Tedc2, Ano10, Cstad, Tnfaip3, Zcwpw1, Slc75a1, Ip6k3, Sdcbp2, Tle3, Numa1, Ttpa, Zbed3, Pqbp1, Morc3, Nanp, Tmem123, Gdf6, Borcs8, Adora2a, Coro1c, Ccser1, Hs3st3a1,
AY074887, H2-Oa, Enoph1, Bach1, Dgkh, Fkbp15, Tmx4, Txnl4b, Lpl, Thop1, Cstf1, Bbof1, Spns3, Per3, Gcsh, P2ry13, C1ql1, Med28, Kif2c, Ftdc2, Stk35, Bax, Ctsz, Fam20b, Eid2,
Cradd, Commd2, Plbd2, Ptk2b, Esrp2, Fam3c, Zswim2, Slc22a17, Ero1b, Peli2, Slc35b3, Glrp1, Necab2, Foxf2, Trim47, Gm12185, Brd10, Ube2l6, Map3k10, Ap3b1, Abhd10, Cwf19l2, Lrrc51, Cd274, Pccb,
Psme1, Lsm8, Serpina3i, Epb41l2, Kcnk5, Sigmar1, Cpsf1, Clcn3, Pot1b, Cd109, Nuak1, Opn1sw, Arrdc4, Ceacam2, Ankrd40, Fam90a1b, Ppip5k2, Gm5113, Slfn14, Nags, Laptm5, Gpn2, Ccdc116, Klhl35, Nrn1,
Acap3, Zbtb8os, Cd55, Macrod1, Arpc2, Nfil3, Ints14, Cep97, Mydgf, Tmem119, Sltm, Ccdc74a, Ppp2r3d, Pak2, Smpd4, Atp1b2, Tuba4a, Ndufv3, H2aj, Fsd1l, Mitf, Rab23, Adamts3, Gpsm3, Ninj1,
Atf5, H2-Q7, Exoc6, Rsbn1, Gbp7, Kirrel2, Tusc3, Gorasp2, Ap1s2, Defb45, Acad9, Plat, Tmem192, Mcm10, Rasgef1b, P4ha3, Rab11fip4, Crygn, Mindy2, Armc8, Rbm26, Zfp518a, Zfp386, Fryl, 4930544D05Rik,
Itpk1, Usp8, Mrpl9, Timm29, Bambi, Chrdl2, Retreg1, Tamalin, Malt1, Bspry, Ppp1r3e, Tgfb1i1, Nkx2-2, Adpgk, Dctn6, Naif1, Rpia, Hus1b, Trp73, Slc25a15, Kmt5a, Abhd13, Timm44, Tor1aip2, Ring1,
Zfp472, Dapk1, Sox4, Actrt3, Traf4, Slc10a7, Lbx2, Cep57, Ifi44, Lfng, Abcc10, Med26, C3, Mplkip, Clcf1, Phtf2, 2010315B03Rik, Ankrd45, H60b, Exoc2, Sec22b, Pabir1, Rnpepl1, Icosl, Eps15l1,
Ttc14, Pold1, Zfp592, Nup93, Katnal1, Sh2b1, Bri3, Slc35d1, Ppil2, Nkd1, Ccdc122, Gabarap, Chfr, Lmo1, Mmp15, 1110004F10Rik, Pym1, Tram1, Mcidas, Pcmt1, Fbxo9, Stt3a, Mtnd3, Zfp688, Dpysl2,
Mturn, Prr14l, BC106179, Ciroz, Dclre1c, Bace2, Hycc1, Zfp64, Igf1r, Ankhd1, Sla, Gramd2a, Bfar, Txlnb, Pfdn4, Mettl8, Stt3b, Smg1, Cyp4f13, Itga3, Kif3a, Kcnd1, Mamdc4, Smim24, Lima1,
Cabin1, Serpine2, Zfp119a, Jmjd7, Ttc39a, Dxo, Jchain, Slc35e3, Col15a1, Mkln1, 4921504E06Rik, AI987944, Atp10d, Rlbp1, Tcea2, Uqcc1, Hdac11, Zfp563, Itk, Eif4g3, Thap3, Nova1, Dnajc24, Atg4d, Camkk1,
Trnp1, Gm29394, Slco4a1, Shank2, Timd4, 4930503L19Rik, Mtus2, B3galt2, Dsp, Srp19, Txndc12, Stk25, Suv39h2, Sos1, Syngr2, Cic, Tnfrsf22, Gm21985, Kctd3, Prkci, Clstn2, Ppm1j, Cdcp2, Plppr3, Tafa2,
Wipi2, Sf3b3, Naa30, Mbp, Tnip1, Psmd13, Mrps16, Aida, Gng5, Cat, Zfyve16, Rai1, Thoc6, Cnbp, Dgcr6, Atl2, Plekhg3, Cdc37, Wdr36, Odf2, Ighmbp2, Nob1, Rfx3, Zfp953, Dnase1l3,
Rpl41, E2f4, Lix1, Mff, Tuba1b, Stmn4, Smc1a, Cdk2, Capn1, Nmnat2, Tbc1d24, Zfp960, Smad5, Psma2, Arid5a, Rnf227, Htatsf1, Foxo4, Ap5s1, Ptpn12, Mtnap1, Bsnd, Pkn3, Prpf40b, Atf3,
Ift70a1, Enpp2, Dph7, Hivep2, Cfl2, Dcdc2a, Ubiad1, Hsd17b13, Nudcd3, Actr8, Sirt3, Exoc3, Nemp1, Spg21, Cep250, Mageh1, Tsacc, Nod2, Pdcd2l, Slc4a3, H2ac12, Pla2g12a, Cdc34, Lats2, Hnrnpc,
Uqcrc2, Ctxn1, Tom1, BC049762, Cenpw, Myo3b, Zfp707, Clcc1, Wfdc21, Sorbs1, Anp32e, Elovl7, Relt, Rnf185, Surf2, Clock, Scaf1, Ofd1, Rad17, Cnpy4, Vps39, Tmem184c, Cfap74, Tnf, Fosl2,
Zfp316, Kiaa0100, Gm26920, Trbv19, Ercc8, Adgra3, 1500011B03Rik, Ykt6, Atf6, Tesc, Traj11, Rps19, Gnptg, Psmc3ip, Klhl21, Arl15, Usp22, Sertad3, Ly9, Ephx4, Il1b, Cd226, Psma5, Trim62, Clcn4,
Zfp553, Ankrd29, Srsf2, Rnf13, Tmod1, Pbdc1, Qki, Cfap298, Avpi1, Cd96, Arl4d, Vwa5b2, Helz2, Mzf1, Tbx19, Chrne, Vipr2, Papss1, Zbtb39, Rerg, Qrsl1, Slc38a7, Atf7, Zfp949, Rusc1,
Slc67a2, Adam17, Lrriq3, Slc35d3, Ptges, Nutm1, H2-DMb2, Gna15, Hepacam2, Cfap97d1, Lsm4, Entpd6, Ino80c, Ddo, Rsrc2, Plek2, Rsl1, Prkx, Dnaja4, Yipf2, Sack1e, Mgarp, Trp53inp2, Smad4, Ankdd1b,
Narf, Rsph1, Gm14418, Kpna1, Defb42, Hcn1, Paics, Fhit, Tmem160, Srsf12, Cltc, Baiap2l2, Rasl11a, Phf14, Prrx2, Ubqln1, Rps6ka4, Ndufa5, Tmem88, Sec24a, Rpa1, Cavin3, Hars1, Ttyh1, Dynlt2b,
Mex3a, Slc12a7, Ttc9, Tbcb, Hagh, Cdc42ep2, Prss34, Selenow, Rab11a, Hvcn1, Ehmt1, Gm10722, Cfap57, Pknox1, Pstpip1, Pam16, Ccdc137, Chaf1a, Ston1, Acap2, Inpp5f, Tmem151a, Pnma3, Tsen54, Mcam,
Rgs16, Cabcoco1, Rnf157, Nemf, Larp1, Cox5b, Heca, Tspear, Heatr6, Pdlim5, Arfgap3, Rps6ka1, Fam124a, Cd200l1, Vapa, Shisa8, Slc6a8, Cpsf7, Usp27x, Mtif2, Sash1, Pianp, Elob, Ccdc88b, Cdc42bpg,
Tas1r1, B3glct, Trim30b, Dhrs7b, Prkcd, Cnot2, Galns, Snai3, Cfap251, Gm11110, S100a11, Ica1l, Tmcc3, Zscan22, Ctsb, Agbl2, Lpar6, Ppif, Haus3, Hspa4, Nkiras1, Armc9, Glmp, Mmrn1, Eea1,
Xylb, Prdm15, Mzt1, Lamtor1, Dtd2, Vmn1r205, Abcb8, Plpp1, Vat1, Bmpr2, Ddias, Cbs, Ankzf1, Larp7, Ptpn20, Atp8a2, Aldh1a2, Rpl9, Zfyve9, Hmbs, Fgf1, Llph, Zfp664, Fanci, Nmt1,
Zfp1007, Diaph1, Rnls, Abca7, Rbm38, Orc3, Cox5b-ps, Ptger2, Rabgap1, Rin1, Afmid, Serp1, Kat8, Greb1, Zfp882, Rapsn, Commd3, Arhgap12, Setd2, Adgrl1, Slc25a29, Suz12, Limk1, Usp50, Cdt1,
Limd2, Ifit2, Sntb1, Entpd1, Neu3, Kcnab2, Cxcl2, Jmy, Vac14, Mark1, Psmd8, Stc2, Mkks, Ankrd54, Wdhd1, Prep, Smdt1, Kmt2a, Qars1, Tmem177, Dguok, Mtnd1, Dhodh, Rpl36, Slc38a2,
Mtg1, Hnrnph1, Banp, Hdc, Uggt1, Lhx5, Sgce, Immp1l, Arhgap20, Mrpl12, Nr4a2, Cmip, Hcfc1r1, Zfr, Ccrl2, Ccdc181, Fundc2, Fbxo31, Ypel1, D8Ertd738e, Agl, Ifi211, Nae1, Rad9a, Cst6,
Rffl, Rad51b, Zfp57, Nipsnap2, Ntng2, Tmtc1, Ust, Sys1, Prkd3, Rnf145, Acer3, Xxylt1, Sass6, Dll4, Crim1, Calu, Ctdsp1, Ttc27, Mrps14, Eif1ax, Osr2, Josd1, Zfp712, Coil, Tnfrsf12a,
Npnt, Elp1, Rnf214, Uba1, Bend4, Abi2, Cystm1, Zfp11, Gm42957, Tmem220, Chad, Zfp106, Krt222, Nup37, Tatdn1, Mrpl58, Slc4a11, En2, Lsr, Cenpo, Zfp397, Gga3, Rtf2, Eif2b4, Ywhag,
Fos, Ndufb9, Rab24, Qdpr, Hpcal1, Aldoa, Aqp3, Unc13d, Vsig10, Cnr2, Plk1, Rhbdd1, Uba7, Tmem237, Srl, Trp53i11, Camk2d, Casp4, Arhgef11, Traj27, Zfp710, Bcl7c, Tent5c, Ncf1, Sgf29,
Zbtb7a, Traf3ip2, Pes1, Them4, Zbp1, Cpne4, Caap1, Slco3a1, Ropn1l, Insig2, Ptdss2, Bud31, Smco3, Fstl5, Adnp, Il17rb, Sh3tc1, Mindy1, Ift88, Kctd14, Ccar1, Mrpl46, Fhl3, Cdc42bpb, Atxn7,
Fsd1, Ube3a, Lrfn4, Arhgef7, Zcchc3, Slc30a7, Rhd, Myo6, Ergic1, Eif2b5, Cd300lg, Camsap3, Zfp871, Ifna14, Scfd2, Zfp945, Slc25a20, Mgst1, Rpp30, Rimklb, H2-DMa, Npepps, Pfpl, Mettl21a, Or2h2,
Zfp113, Syt9, Traj37, Spag5, Smim26, Stoml2, Ccnd1, Dcp2, Cxcr2, B3gnt5, Scand1, Cmc1, Smg7, Scml2, Herc1, Uty, Hdac5, Fam163b, Ormdl3, Rapgef2, Afg1l, Hnrnpa2b1, Tmf1, Swsap1, Grip1,
Krcc1, Il13ra1, Tuba1c, Neurl2, Rb1cc1, Mfn1, Tgif2, Spata31e2, Jdp2, Dhx33, Stra6, Psd3, Trem1, Fam13b, D430041D05Rik, Vta1, Pcsk7, Hs6st1, Eif1, Stap1, Rbm34, Tnpo1, Kcnmb4, Itpkb, Slc19a2,
Zfp41, Tcaf2, Cab39l, Ccdc82, Coro6, Ndufaf7, Tmem223, Tbc1d31, Zbtb44, Metrn, Ctss, Zfp566, Slc7a7, Ap1b1, Cd68, Itpka, Tob2, Spag4, Itpr2, Macroh2a1, Myl2, Aph1b, Jup, Zfp770, Supt20,
Alg3, Prpf31, Kremen2, Met, Rac3, Sin3b, Hspbp1, Htra4, Fbxo21, Ccdc148, Nadk2, Gpr27, Nme5, Farsb, Gm9936, Clta, Frmd8, Nmd3, Kpnb1, Rin2, Zc3h12c, Tut4, Prkcg, Tbc1d1, Itgb3bp,
Mecp2, Lpar3, Asgr2, Sec13, Unk, Rsu1, Caly, Rfxank, Pde1b, Slc39a13, Pgf, Tgfbr3, Bst1, Abhd12, Sumo1, Dclk2, Hgh1, Apbb3, Pde5a, Mmd, Ccdc40, Blmh, Adap1, Podnl1, Myl4,
Micos13, Efcab5, Pold2, Arl8a, Igfbpl1, Ido2, Rhot1, Prtn3, Snta1, H2-T23, Tcp11x2, Gpnmb, Cfap36, Adamts20, Aaas, Nlgn2, Hoxd3, Lrrc39, Ahnak, Dbi, Capn2, Dtnb, Oas3, Septin14, Wnt16,
Tbr1, Iffo1, Tyw3, Pus7, Zfp639, Zfp696, Mroh1, Ppp1ca, Cdon, Zbtb38, Ccdc92b, Csf1, Med11, Nfic, Abhd15, Kpna4, Cacng2, Atp5mk, Ntn1, Tnfrsf21, Nsun7, Prkdc, Odaph, Sec22c, Ndc80,
Fam185a, Rps2, Tfdp1, Cyb561d2, Slc46a1, Gm10720, Hyls1, Fto, Apobec3, Adgb, Dennd4c, Mapk10, Ifi207, Tm4sf5, Nopchap1, Esco1, Zp1, Traj9, Fnbp1, Tns3, Klhl12, Sack1g, Galnt4, Stoml1, Tmem273,
Zfp628, Prc1, Cbll1, Tmem38b, Krt6b, 4930523C07Rik, Lhx9, Igkv12-44, Nrdc, Arsb, Kctd7, Ngly1, Rnf39, Mtpap, Cstdc4, Pskh1, Klf2, Spaca9, Hsd17b10, Pnisr, Hfe, 2810021J22Rik, Rpl29, Emx2, Gfod1,
Dyrk1a, Dynll2, Fzd5, Stk40, Plac8, Ubap1, Gm8113, Dhx29, Nsf, Rfxap, Emb, Hells, Mtrex, Paf1, Stk16, Mei1, Tm2d1, Lhx6, Slc7a3, Prkar2a, Traj5, Cirbp, Parvb, Dnaaf2, Arf4,
Txnip, Ralgps2, Disp3, Tbce, Cdipt, Vrk2, Eepd1, Fam221a, Mmp14, Dhtkd1, Pgm1, Sncb, Phlpp1, Eloa, Ifrd2, Zfp358, Sowaha, Sulf2, Ripk2, Slc39a8, Bmp1, Tgs1, H3c2, Zfand1, Cds1,
Ggact, Nat2, B930094E09Rik, Chchd6, Clec18a, Ulk4, C1ql2, Pik3cb, Mrps25, Fance, Rab2b, Phf2, Hint1, Trip4, Tmbim6, Slc25a10, Cers6, Prkag1, Cluh, Cnn2, Rnf225, Zdhhc13, Bcl2l13, Cfap61, Rpl3,
Rnh1, Spp1, Prss32, Szt2, Arl10, Cd3d, Rpl15, Mlst8, Crebzf, Mapk1, Hax1, Trav6n-6, Zfp1003, Rims1, Egln3, Tnni3, Bhlhe41, Rpf1, Ppm1g, Asic3, Setx, Pnma8b, Meis1, Bach2, Lekr1,
Rgs9bp, Ralb, Gstz1, Mrpl13, Cideb, Ctla4, Spry4, Tbk1, Pcdhac1, Elmod3, Igtp, Map2, Amer2, Llgl2, Lzts3, Klhl9, Mvk, Gpr153, Tex9, Noxa1, Traj18, Gtf2b, Atp6v1c1, Stau2, Adk,
Plgrkt, Esyt2, Lrwd1, Gm10840, Nelfa, Map6, Exo1, Cdk5rap3, Dusp4, Tmeff2, Tmub2, Commd9, Kcnn1, Dnal4, Gtf2h5, E130116L18Rik, Synj2, Slc30a5, Pxmp2, Dner, Ctnnbl1, Alpl, Aup1, Wfdc3, Sec61a2,
Rbp7, Baz1a, Taf15, Pnma1, Stimate, Ppp1r1b, Ralgps1, Slc30a6, Rab15, Tsc22d2, Nup210, Bbs4, Ppargc1a, Rnf10, Cyb5r2, Rab13, Pde12, E2f1, Msh4, Osmr, Wdr12, Mblac2, Adamts17, Cd276, Inf2
